Organism: Drosophila melanogaster
Source: FlyBase gene groups

Cytosolic selenocysteine-tca transfer rnas (TRNA-C-SEC-TCA) (1):
- tRNA:SeC-TCA-1-1 (transfer RNA:Selenocysteine-TCA 1-1)

Gene group: Cytosolic selenocysteine transfer rnas (TRNA-C-SEC)
Identifier: FBgg0000408
Parent terms: subgroup of Cytosolic transfer rnas (TRNA-C)
Child terms with annotated genes: Cytosolic selenocysteine-tca transfer rnas (TRNA-C-SEC-TCA) (1)
